# GOCC_SPERM_ANNULUS

Organism: Homo sapiens
Source: MSigDB 2026.2.Hs, GO cellular component

sperm annulus

Members (13):
- ADGB (androglobin)
- CBY3 (chibby family member 3)
- CIBAR1 (CBY1 interacting BAR domain containing 1)
- DDX6 (DEAD-box helicase 6)
- DNAH7 (dynein axonemal heavy chain 7)
- DNHD1 (dynein heavy chain domain 1)
- SEPTIN10 (septin 10)
- SEPTIN12 (septin 12)
- SEPTIN2 (septin 2)
- SEPTIN4 (septin 4)
- SEPTIN6 (septin 6)
- SEPTIN7 (septin 7)
- SLC26A8 (solute carrier family 26 member 8)

Exact source: GO:0097227
